regulation of collagen metabolic process
Homo sapiens, Harmonizome dataset GO Biological Process Annotations 2015

Any process that modulates the frequency, rate or extent of the chemical reactions and pathways resulting in the metabolism of collagen, any of a group of fibrous proteins of very high tensile strength that form the main component of connective tissue in animals. (Gene Ontology, GO_0010712)

Link: http://amigo.geneontology.org/amigo/term/GO:0010712
Set type: biological process

Genes (31):
- SERPINB7 (serpin family B member 7)
- CCL2 (C-C motif chemokine ligand 2)
- PDGFRB (platelet derived growth factor receptor beta)
- RGCC (regulator of cell cycle)
- CST3 (cystatin C)
- F2 (coagulation factor II, thrombin)
- SERPINF2 (serpin family F member 2)
- CIITA (class II major histocompatibility complex transactivator)
- SUCO (SUN domain containing ossification factor)
- MFAP4 (microfibril associated protein 4)
- TGFB1 (transforming growth factor beta 1)
- WNT4 (Wnt family member 4)
- IHH (Indian hedgehog signaling molecule)
- TGFB3 (transforming growth factor beta 3)
- F2R (coagulation factor II thrombin receptor)
- ITGB1 (integrin subunit beta 1)
- MKX (mohawk homeobox)
- UCN (urocortin)
- PPARG (peroxisome proliferator activated receptor gamma)
- IL6 (interleukin 6)
- SCX (scleraxis bHLH transcription factor)
- ENG (endoglin)
- BMP4 (bone morphogenetic protein 4)
- HDAC2 (histone deacetylase 2)
- AMELX (amelogenin X-linked)
- RETN (resistin)
- CCN2 (cellular communication network factor 2)
- UTS2 (urotensin 2)
- PPARD (peroxisome proliferator activated receptor delta)
- ITGA2 (integrin subunit alpha 2)
- FAP (fibroblast activation protein alpha)
